Organism: Mus musculus
Source: Enrichr library MGI Mammalian Phenotype Level 4 2024
Set type: genes associated with a phenotype
Resource: http://www.informatics.jax.org/

Genes (10):
Uchl1 Dnajc5 Snap25 Nrg1 Mgat2 Chrne Gars1 Chat Cacna1a Kcna1

Gene set: Abnormal PNS Synaptic Transmission MP:0002913
